Organism: Homo sapiens
Source: miEAA, miRTarBase mature

microRNAs (15):
- hsa-let-7g-5p
- hsa-miR-125b-5p
- hsa-miR-186-5p
- hsa-miR-192-5p
- hsa-miR-215-5p
- hsa-miR-218-5p
- hsa-miR-302a-3p
- hsa-miR-302c-3p
- hsa-miR-335-5p
- hsa-miR-3529-3p
- hsa-miR-6507-5p
- hsa-miR-6512-3p
- hsa-miR-6720-5p
- hsa-miR-6777-3p
- hsa-miR-6849-3p

microRNA set: GAB2
